Organism: Homo sapiens
Source: Harmonizome
Gene-disease associations curated from genetic association studies

## leukemia; multiple myeloma
disease cluster belonging to disease group cancer (Genetic Association Database)
Genes: CASP10

## hemochromatosis; hepatitis c, chronic
disease cluster belonging to disease group hematological (Genetic Association Database)
Genes: HFE

## gastroesophageal reflux; recurrence
disease cluster belonging to disease group unknown (Genetic Association Database)
Genes: CYP2C19

## albuminuria; diabetes mellitus type ii; diabetes mellitus, type 2; diabetic nephropathies; diabetic nephropathy;
disease cluster belonging to disease group unknown (Genetic Association Database)
Genes: HNF1A

## carcinoma, endometrioid; endometrial hyperplasia; endometrial neoplasms
disease cluster belonging to disease group cancer (Genetic Association Database)
Genes: CYP1A1

## high-monounsaturated fatty acid diet
disease cluster belonging to disease group metabolic (Genetic Association Database)
Genes: APOE

## hyperhomocysteinemia; myeloproliferative disorders; thrombosis
disease cluster belonging to disease group metabolic (Genetic Association Database)
Genes: F2, F5, MTHFR

## recurrence; thrombophilia; venous thrombosis
disease cluster belonging to disease group cardiovascular (Genetic Association Database)
Genes: F12, F2, F5, MTHFR, SERPINE1

## leukemia, lymphoid; lymphoma
disease cluster belonging to disease group cancer (Genetic Association Database)
Genes: NBN

## stress
Genes: ADRB2, HTR2A, NR3C1

## htlv-i infections; htlv-ii infections
disease cluster belonging to disease group infection (Genetic Association Database)
Genes: MBL2

## scleroderma, diffuse; scleroderma, limited
disease cluster belonging to disease group immune (Genetic Association Database)
Genes: MMP1

## drug toxicity; precursor cell lymphoblastic leukemia-lymphoma; recurrence
disease cluster belonging to disease group cancer (Genetic Association Database)
Genes: MTHFR

## hepatitis c; schistosoma mansoni infection
disease cluster belonging to disease group infection (Genetic Association Database)
Genes: IFNG, IL10, IL18, IL4

## aortic aneurysm, abdominal; aortic rupture
disease cluster belonging to disease group cardiovascular (Genetic Association Database)
Genes: IL10, IL1B, IL6, TNF

## alcohol withdrawal seizures; alcoholism; recurrence
disease cluster belonging to disease group chemdependency (Genetic Association Database)
Genes: APOE

## asthma; eczema; job's syndrome
disease cluster belonging to disease group immune (Genetic Association Database)
Genes: STAT3

## crohn's disease and ibd
disease cluster belonging to disease group immune (Genetic Association Database)
Genes: DLG5

## herpesviridae infections
Genes: APOE

## ischemic neuronal cell death
disease cluster belonging to disease group other (Genetic Association Database)
Genes: HSP90B1

## carcinoma, squamous cell; cervical neoplasm; squamous cell carcinoma; uterine cervical diseases; uterine cervical neoplasms
disease cluster belonging to disease group cancer (Genetic Association Database)
Genes: IL1RN

## hearing loss, sensorineural; hearing loss, sudden; sensorineural hearing loss; vascular diseases
disease cluster belonging to disease group unknown (Genetic Association Database)
Genes: MTHFR, MTR

## severe sepsis in blunt trauma
disease cluster belonging to disease group infection (Genetic Association Database)
Genes: IL6

## birth weight; pre-eclampsia; thrombophilia
disease cluster belonging to disease group metabolic (Genetic Association Database)
Genes: F2, F5

## exanthema; neoplasm metastasis; stomach neoplasms
disease cluster belonging to disease group cancer (Genetic Association Database)
Genes: KRAS

## epstein-barr virus infections; hodgkin disease; infectious mononucleosis
disease cluster belonging to disease group infection (Genetic Association Database)
Genes: HLA-A

## adenocarcinoma; carcinoma, renal cell; endometrial neoplasms; kidney neoplasms; neoplasms; renal cell carcinoma
disease cluster belonging to disease group cancer (Genetic Association Database)
Genes: PPARG

## birth weight; cord blood igf-ii levels
disease cluster belonging to disease group reproduction (Genetic Association Database)
Genes: H19

## diabetes, type 2; hypertension; atherosclerosis; cerebrovascular disease; dyslipemia
disease cluster belonging to disease group cardiovascular (Genetic Association Database)
Genes: APOC3

## carotid artery diseases; cerebral infarction;
disease cluster belonging to disease group cardiovascular (Genetic Association Database)
Genes: APOA5


Collection: GAD Gene-Disease Associations
